Relations of Homo sapiens OR3A2 in curated interaction databases, through Pathway Commons

OR3A2 interacts with ADGRG2 (HPRD) [PMID 15174051]; ADRA1B (HPRD) [PMID 15174051]; AGA (HPRD) [PMID 15174051]; AHSG (HPRD) [PMID 15174051]; ALB (IntAct/BioGRID/HPRD) [PMID 15174051]; AMPD3 (HPRD) [PMID 15174051]; AP1M1 (HPRD) [PMID 15174051]; AP4E1 (HPRD) [PMID 15174051]; APOA1 (HPRD) [PMID 15174051]; APOA2 (HPRD) [PMID 15174051]; APOA4 (HPRD) [PMID 15174051]; APOC1 (HPRD) [PMID 15174051]; APOC2 (HPRD) [PMID 15174051]; APOC3 (HPRD) [PMID 15174051]; APOE (HPRD) [PMID 15174051]; ATM (HPRD) [PMID 15174051]; BBC3 (HPRD) [PMID 15174051]; CABLES1 (HPRD) [PMID 15174051]; CAMTA1 (HPRD) [PMID 15174051]; CDC45 (HPRD) [PMID 15174051]; CDCP1 (HPRD) [PMID 15174051]; CEP44 (HPRD) [PMID 15174051]; CFB (HPRD) [PMID 15174051]; CFD (HPRD) [PMID 15174051]; CFH (HPRD) [PMID 15174051].
OR3A2 interacts with CHKB (HPRD) [PMID 15174051]; CLCA2 (HPRD) [PMID 15174051]; CNOT1 (HPRD) [PMID 15174051]; CRB1 (HPRD) [PMID 15174051]; CROT (HPRD) [PMID 15174051]; CST3 (HPRD) [PMID 15174051]; CTSL (HPRD) [PMID 15174051]; DCD (HPRD) [PMID 15174051]; DERL1 (HPRD) [PMID 15174051]; DGKG (HPRD) [PMID 15174051]; DICER1 (HPRD) [PMID 15174051]; DMD (HPRD) [PMID 15174051]; F2 (HPRD) [PMID 15174051]; F7 (HPRD) [PMID 15174051]; FGA (HPRD) [PMID 15174051]; FN1 (HPRD) [PMID 15174051]; GABBR1 (HPRD) [PMID 15174051]; GARIN5B (HPRD) [PMID 15174051]; GCN1 (HPRD) [PMID 15174051]; GFAP (HPRD) [PMID 15174051]; GJC2 (HPRD) [PMID 15174051]; GRAP2 (HPRD) [PMID 15174051]; GSN (HPRD) [PMID 15174051]; HP (HPRD) [PMID 15174051]; HPX (HPRD) [PMID 15174051].
OR3A2 interacts with IGDCC4 (HPRD) [PMID 15174051]; IGHG1 (HPRD) [PMID 15174051]; IGKC (HPRD) [PMID 15174051]; ITGA2 (HPRD) [PMID 15174051]; ITGB5 (HPRD) [PMID 15174051]; ITIH1 (HPRD) [PMID 15174051]; JARID2 (HPRD) [PMID 15174051]; KCNMA1 (HPRD) [PMID 15174051]; KLK3 (HPRD) [PMID 15174051]; KRT1 (HPRD) [PMID 15174051]; KRT10 (HPRD) [PMID 15174051]; KRT13 (HPRD) [PMID 15174051]; KRT14 (HPRD) [PMID 15174051]; KRT16 (HPRD) [PMID 15174051]; KRT5 (HPRD) [PMID 15174051]; KRT6A (HPRD) [PMID 15174051]; KRT6B (HPRD) [PMID 15174051]; KRT9 (HPRD) [PMID 15174051]; LAT (HPRD) [PMID 15174051]; LDB3 (HPRD) [PMID 15174051]; MIA2 (HPRD) [PMID 15174051]; MYL4 (HPRD) [PMID 15174051]; NCOA3 (HPRD) [PMID 15174051]; NLRC4 (HPRD) [PMID 15174051]; NPHS1 (HPRD) [PMID 15174051].
OR3A2 interacts with OBSL1 (HPRD) [PMID 15174051]; OR2T6 (HPRD) [PMID 15174051]; OR8D2 (HPRD) [PMID 15174051]; PALB2 (HPRD) [PMID 15174051]; PCDH1 (HPRD) [PMID 15174051]; PCED1B (HPRD) [PMID 15174051]; PDE4B (HPRD) [PMID 15174051]; PDZRN4 (HPRD) [PMID 15174051]; PEG3 (HPRD) [PMID 15174051]; PF4V1 (HPRD) [PMID 15174051]; PLA2G4F (HPRD) [PMID 15174051]; PLAG1 (HPRD) [PMID 15174051]; POU6F2 (HPRD) [PMID 15174051]; PPBP (HPRD) [PMID 15174051]; PRG4 (HPRD) [PMID 15174051]; PRSS3 (HPRD) [PMID 15174051]; QTRT2 (HPRD) [PMID 15174051]; RANBP2 (HPRD) [PMID 15174051]; RANBP3 (HPRD) [PMID 15174051]; RESF1 (HPRD) [PMID 15174051]; RLF (HPRD) [PMID 15174051]; RYR2 (HPRD) [PMID 15174051]; SACS (HPRD) [PMID 15174051]; SCAF1 (HPRD) [PMID 15174051]; SCN5A (HPRD) [PMID 15174051].
OR3A2 interacts with SEC61B (HPRD) [PMID 15174051]; SEMA6C (HPRD) [PMID 15174051]; SERPING1 (HPRD) [PMID 15174051]; SETX (HPRD) [PMID 15174051]; SGO2 (HPRD) [PMID 15174051]; SH3BP5 (HPRD) [PMID 15174051]; SLA2 (HPRD) [PMID 15174051]; SLC1A5 (HPRD) [PMID 15174051]; SLC25A13 (HPRD) [PMID 15174051]; SLC9A8 (HPRD) [PMID 15174051]; SORBS3 (HPRD) [PMID 15174051]; SPAST (HPRD) [PMID 15174051]; SPATA31A7 (HPRD) [PMID 15174051]; ST13 (HPRD) [PMID 15174051]; THRAP3 (HPRD) [PMID 15174051]; TIAM1 (HPRD) [PMID 15174051]; TLN2 (HPRD) [PMID 15174051]; TMEM115 (HPRD) [PMID 15174051]; TRAPPC11 (HPRD) [PMID 15174051]; TSC22D1 (HPRD) [PMID 15174051]; TTN (HPRD) [PMID 15174051]; TTPAL (HPRD) [PMID 15174051]; TTR (HPRD) [PMID 15174051]; UFL1 (BioGRID) [PMID 32807901]; ZNF232 (HPRD) [PMID 15174051].
OR3A2 interacts with ZNF292 (HPRD) [PMID 15174051].